cefuroxime
Homo sapiens, DSigDB

Evidence: text mining of abstracts

Genes named with it (4):
- AMBP (alpha-1-microglobulin/bikunin precursor): PMID 21857848, 23107243, 24553609, 23540181, 23725955, 23445708
- CSH1 (chorionic somatomammotropin hormone 1): PMID 21740830, 24138693, 21393143, 20308374, 21596081, 23342111
- KSR1 (kinase suppressor of ras 1): PMID 21118502, 21569097, 20061765, 22431471, 23034712, 23182539
- RHO (rhodopsin): PMID 22159021, 24534624, 24211862, 21241909, 21191447
